Organism: Homo sapiens
Source: Harmonizome dataset Pathway Commons Protein-Protein Interactions
Set type: interacting protein
Association: protein-protein associations from low-throughput or high-throughput protein-protein interaction data
Measurement: association by data aggregation

Genes (565):
AAK1, ABL1, ABL2, ACADVL, ACOX3, ACTB, ACTN1, ACTN4, ACVR1, ACVR1B, ACVR2B, ADAM28, ADCK1, ADK, AFF4, AHCY, AHNAK, AHRR, AHSG, ALDOA, ALKBH2, ALPK3, ALYREF, ANAPC5, ANAPC7,
ANP32A, ANXA1, ANXA2, ANXA3, ANXA5, AP2A1, AP2B1, AP2M1, APMAP, APP, APTX, AR, ARAF, ARF1, ARF4, ARID3A, ARID3B, ASF1A, ATAD3B, ATF3, ATF4, ATF7, ATM, ATP1A1, ATP2A2,
ATP2A3, ATP5F1A, ATP5F1B, ATP5F1C, ATP5PO, AURKA, AURKB, AZI2, BACH1, BASP1, BATF, BATF3, BCAP31, BCR, BMP2K, BMPR1A, BRAF, BRD3, BRD4, BSG, BTK, C19orf53, C2CD5, CAD, CALM1,
CALR, CALU, CAMK2A, CAMK2B, CAMK2D, CAMK2G, CAMKK2, CANX, CAP1, CCDC6, CCND1, CCNH, CCT2, CCT3, CCT4, CCT5, CD44, CDH1, CDK1, CDK12, CDK13, CDK2, CDK5, CDK7, CDK9,
CEBPA, CEBPB, CEBPG, CFL1, CIRBP, CITED1, CLIC1, CLK1, CMAS, COLGALT1, COQ8A, CREB5, CREBBP, CS, CSK, CSNK1A1, CSNK1D, CSNK1E, CSNK1G3, CSNK2A1, CSNK2A2, CSNK2B, CTNNB1, CTNND1, CTTN,
CUL3, CXCL10, CYC1, CYCS, DAZ1, DAZAP1, DCK, DCTPP1, DDB1, DDB2, DDIT3, DDOST, DDR1, DDX1, DDX39B, DDX5, DES, DIS3L2, DLD, DNAJC9, DOK1, DOK2, DUS3L, DYRK1A, EDF1,
EED, EEF1D, EEF2, EIF2AK1, EIF2AK4, EIF3J, EIF5A, ENO1, EP300, EPHB1, EPHB2, EPHB4, ERI1, ERO1A, ERP29, ETS1, EZH2, FBL, FER, FGFR1, FH, FOS, FOSB, FOSL1, FOSL2,
FOXK1, FRYL, FSCN1, FUBP1, FYN, G3BP1, GAK, GANAB, GAPDH, GAPVD1, GFPT1, GLS, GLUD2, GNB2, GRAMD1A, GRPEL1, GSK3A, GSK3B, GSTP1, GTF2F2, H1-0, H1-10, H1-2, H1-4, H1-5,
H2AX, H2BC1, H2BC11, H2BC12, H2BC13, H2BC14, H2BC15, H2BC17, H2BC18, H2BC21, H2BC26, H2BC3, H2BC5, H2BC7, H2BC9, H4C6, HADHA, HADHB, HBA2, HCK, HDAC1, HDAC2, HDAC4, HIPK1, HK1,
HMGA1, HMGA2, HMGB1, HMGB2, HMGB3, HNF1A, HNF4A, HNRNPA0, HNRNPA1, HNRNPA2B1, HNRNPA3, HNRNPAB, HNRNPD, HNRNPDL, HNRNPH1, HNRNPU, HP1BP3, HRNR, HSP90AA1, HSP90AB1, HSP90B1, HSPA8, HSPA9, HSPB1, HSPD1,
HSPE1, HSPH1, IMMT, IMPDH2, INPPL1, INSR, IRF2BP1, ITGA2, ITGB1, ITGB4, ITPRID2, JAK1, JAK2, JDP2, JMY, JUN, JUNB, JUND, KAT5, KIFC1, KIT, KRT18, KRT7, KRT8, LDHA,
LDHB, LIG3, LIMK1, LIMK2, LSM14A, LSM14B, LSM2, LYN, LYZ, MACROH2A1, MAP2K2, MAP3K11, MAP3K2, MAP3K3, MAP3K4, MAP4, MAP4K2, MAP4K5, MAPK1, MAPK10, MAPK11, MAPK12, MAPK13, MAPK14, MAPK3,
MAPK6, MAPK8, MAPK9, MAPKAPK5, MARCKS, MARK1, MARK2, MARK3, MARK4, MDH2, MELK, METTL17, MFAP1, MGME1, MLH1, MLLT1, MMP16, MNAT1, MORF4L2, MPG, MRE11, MRPS2, MRPS23, MRPS9, MSH2,
MSH3, MSH6, MSI2, MTOR, MYDGF, MYL6, NACA, NBN, NCK2, NCOA6, NEK11, NEK9, NFYA, NLK, NME2P1, NQO2, NTRK1, NUCLEOLIN, OAT, P4HB, PABPN1, PAK4, PARP1, PCBP1, PCBP2,
PCCA, PCNA, PDE4A, PDHA1, PDIA3, PDIA4, PDPK1, PFN1, PGAM1, PGK1, PHB1, PHB2, PIP4K2C, PKM, PKMYT1, PKN1, PKN3, PLK3, PLK4, PML, PNKP, POLB, POLG, POLR1C, POLR2E,
POLR3A, POLR3B, POLR3C, POLR3E, POLR3F, PPIA, PPIB, PPIF, PRDX3, PRDX5, PRKAA1, PRKAB1, PRKAB2, PRKCA, PRKCB, PRKCD, PRKCE, PRKCQ, PRKD2, PRKDC, PRR11, PSIP1, PSMD2, PTBP1, PTK2,
PTK2B, PTPN1, PTPN18, RAB11A, RAB14, RAB2A, RAB2B, RAB7A, RB1, RBM39, RECQL, RFC1, RFC2, RFC3, RFC4, RFC5, RHOC, RIPK2, RNASEH1, RNMT, RPA1, RPL17, RPL22, RPL23, RPL23A,
RPL24, RPL26, RPL27A, RPL31, RPL35, RPL38, RPL8, RPN1, RPS10, RPS11, RPS13, RPS14, RPS23, RPS24, RPS26, RPS3, RPS3A, RPS4X, RPS4Y1, RPS6, RPS6KA1, RPS6KA2, RPS6KA3, RPS6KA5, RPS7,
RPS8, RTN4, RTRAF, RUVBL2, S100A10, S100A11, S100A2, SACK1A, SEC16A, SERPINH1, SFN, SFXN1, SHC1, SHMT2, SIK2, SIK3, SLC1A2, SLC25A12, SLC25A13, SLC2A1, SLC3A2, SLK, SMAD3, SMAD4, SMARCA2,
SMARCA5, SMARCAL1, SNRPD3, SPEG, SQOR, SRA1, SRC, SRP14, SRP9, SRRM2, SS18, SSB, SSBP1, SSRP1, SSX2, STIP1, STK16, SUB1, SUZ12, SYK, SYNE1, TACSTD2, TAGLN2, TANK, TAOK1,
TAOK3, TBK1, TBKBP1, TCP1, TEC, TESK2, TFAM, TFRC, TGFBR1, THAP11, THRB, TIA1, TIAL1, TIMM9, TLE1, TMED10, TMEM94, TMX1, TNFRSF14, TNIK, TNK1, TNK2, TOP1, TP53RK, TPI1,
TPM1, TPM3, TPM4, TRMT13, TRMT6, TRMT61A, TTK, TTN, TUBA1B, TUBB, TXNDC5, TYK2, TYMS, U2AF2, UBC, UBE2I, ULK3, UQCRC1, UQCRC2, UTF1, UXT, VAPA, VDAC1, VDAC2, VDAC3,
VIM, VRK1, WEE1, XPO1, XRCC1, XRCC5, XRCC6, YES1, YWHAB, YWHAG, YWHAZ, YY1, ZC3H15, ZDHHC17, ZNF787

Gene set: ATF2
activating transcription factor 2. This gene encodes a transcription factor that is a member of the leucine zipper family of DNA binding proteins. The encoded protein has been identified as a moonlighting protein based on its ability to perform mechanistically distinct functions This protein binds to the cAMP-responsive element (CRE), an octameric palindrome. It forms a homodimer or a heterodimer with c-Jun and stimulates CRE-dependent transcription. This protein is also a histone acetyltransferase (HAT) that specifically acetylates histones H2B and H4 in vitro; thus it may represent a class of sequence-specific factors that activate transcription by direct effects on chromatin components. The encoded protein may also be involved in cell's DNA damage response independent of its role in transcriptional regulation. Several alternatively spliced transcript variants have been found for this gene [provided by RefSeq, Jan 2014] (NCBI Entrez Gene Database, 1386)
Link: http://www.ncbi.nlm.nih.gov/gene/1386
